Transcription factor: ZNF641 (zinc finger protein 641)
Species: Homo sapiens
Database: ChEA3 tissue library, heart
Content: genes co-expressed with the factor in samples of this tissue

Co-expressed genes (300):
CYP20A1 PIP4K2A RUNDC1 ZNF335 CCDC149 ZNF667 CSTPP1 KIAA1549 ZNF10 TRDMT1 PNPT1 BROX ZNF175 CTD-2369P2.10 ZNF20 LAT2 PINX1 BRCA1 SCLT1 RGS11 UXS1 REDIC1 TSPAN10 CPB1 RP11-889L3.1
PARP1P1 VDAC1P5 PF4V1 SNRPCP3 TMEM119 MAD2L1BP MGAT5B PRPS2 LGR6 GJB4 DOLPP1 IRAG2 NRG2 FBXL4 CCDC162P FUNDC1 RFC2 LSAMP SVIP WDR41 RPUSD3 DNAAF5 NCBP2AS2 LEPR NCK2
MCU EFNA5 REV1 DEDD2 TRIM41 TMEM168 CMIP PLEKHG4B CEP120 MYLIP WASF1 RNF220 EMC3 IMPA2 LRP2BP NSRP1 TRIP11 ARHGAP10 PDCD4 UBE2E3 EIF2AK2 MED16 H2AC18 BRD9 PDCD5
EMC1 MRPL4 STK4 STAU2 GTF3C5 EGR3 SH3BGRL H2BC4 FYTTD1 TSPAN14 NRAS PPM1L FNDC3A C5orf24 HYCC1 UPF1 KLHL25 AC240274.1 ITFG1 NEDD8 TAB2 PGRMC1 G3BP1 ALMS1 BCAP29
ST3GAL6 RGS18 KIF2A CLOCK MINK1 KNL1 GNG11 HMBOX1 SENP3 SH3BP4 RAB6A FNIP2 OST4 ATF7 BTBD2 FTH1P2 GAN AC113404.1 MTND5P10 MAP3K7CL GPR22 PPBP H2AZ2 YIPF4 SLC44A2
TPX2 LARP1 PTPRJ F13A1 BIRC5 BCLAF1 ITGB3 ZNF292 DNM1L HNRNPUL2-BSCL2 MAPRE2 GPBP1L1 TPR DMTN HMGCS1 DOCK8 ZFAND5 BEX3 TAX1BP1 SPNS1 MATR3 EIF4EBP2 TRAM1 RHOA YWHAZ
RAD23B RBBP4 CAVIN2 F11R TMEM59 NFAT5 NPEPPS EIF3M GOSR1 USP33 SND1 YWHAQ LUC7L2 EIF4G3 VDAC3 FTO FAM78A XPO1 IQGAP1 MRPS7 DCP2 TUBA4A TM4SF1 MAGED1 NUAK1
ECE1 AREL1 MORN4 POLR3B EIF4G2 SYNRG TGFB1 NCKAP1 ZNF621 LPP MAP1B APPL2 TLN1 DCDC2B ATXN2 SAT1 PPP1R12A TSSK4 SEC61A1 TMEM182 RP11-690I21.1 BRAP GIT2 BRPF3 FSHR
MED1 ITSN1 NBR2 PTGS1 PACRGL RNF111 FAM13B HNRNPH1 TRAPPC10 PCNPP1 NCOA4 HIVEP1 DRC2 ECD RUFY2 PARP11 ZNF597 NCOA6 KAT6A HEATR6 TXLNA TEAD1 R3HDM1 SENP1 CSPP1
DHDDS DPY19L2P5 TGFBRAP1 PIP5K1A PPFIBP2 BCL2L1 PRKD1 LANCL2 PKP4 TMEM131L PMS2 ZNF234 SP1 DROSHA ZFYVE26 PRPS1P2 RUFY1 ATP6V0A2 SLC4A1AP MASP2 LSM12P1 TCEA1P4 SLC38A1 CASP2 UTP25
SERTAD2 TTC13 RFX7 FAM120B SNAP29 CEP104 ZNF236 CTC-493P15.2 RELCH RP11-8H2.1 CYP2F2P SLC24A1 GATAD2B GLI2 TMEM268 PHF12 CREB3L2 TMEM131 ZNF45 VN1R81P FARP2 THRAP3 GOLGA1 ZNF561 DNAJC16
RABEP1 LUZP1 ZNF318 PSME3 KRT18 TRIM32 ZNF7 CTCF UBE4A ZNF592 ASIC1 RNF41 NOL8 BIVM-ERCC5 PAXIP1 NT5C2 UPF2 FERMT1 TMSB4X CLINT1 ZFC3H1 SAP130 DHFRP1 SMG8 GON4L
